Organism: Xenopus tropicalis
Source: Gene Ontology annotations
Aspect: biological process
Evidence codes: IBA biological aspect of ancestor

Genes annotated directly (3):
- selp (selectin P): involved in, IBA
- selplg (selectin P ligand): involved in, IBA
- podxl2 (podocalyxin-like 2): involved in, IBA

GO term: leukocyte tethering or rolling
Transient adhesive interactions between leukocytes and endothelial cells lining blood vessels. Carbohydrates on circulating leukocytes bind selectins on the vessel wall causing the leukocytes to slow down and roll along the inner surface of the vessel wall. During this rolling motion, transitory bonds are formed and broken between selectins and their ligands. Typically the first step in cellular extravasation (the movement of leukocytes out of the circulatory system, towards the site of tissue damage or infection).
Identifier: GO:0050901
Parent terms: is a leukocyte adhesion to vascular endothelial cell; part of cellular extravasation
